Gene set: PC(15:0/18:3(6Z,9Z,12Z))
Species: Homo sapiens
Database: Harmonizome dataset HMDB Metabolites of Enzymes
Link: http://www.hmdb.ca/metabolites/HMDB07941
Set type: metabolite
Association: protein-metabolite associations by manual literature curation
Measurement: association by literature curation

Genes (77):
- ABCB4 (ATP binding cassette subfamily B member 4)
- APOA5 (apolipoprotein A5)
- ARFGAP1 (ARF GTPase activating protein 1)
- ATP10A (ATPase phospholipid transporting 10A (putative))
- ATP10B (ATPase phospholipid transporting 10B (putative))
- ATP10D (ATPase phospholipid transporting 10D (putative))
- ATP11A (ATPase phospholipid transporting 11A)
- ATP11B (ATPase phospholipid transporting 11B (putative))
- ATP11C (ATPase phospholipid transporting 11C (ATP11C blood group))
- ATP8A1 (ATPase phospholipid transporting 8A1)
- ATP8A2 (ATPase phospholipid transporting 8A2)
- ATP8B1 (ATPase phospholipid transporting 8B1)
- ATP8B2 (ATPase phospholipid transporting 8B2)
- ATP8B3 (ATPase phospholipid transporting 8B3)
- ATP8B4 (ATPase phospholipid transporting 8B4 (putative))
- ATP9A (ATPase phospholipid transporting 9A)
- BDH1 (3-hydroxybutyrate dehydrogenase 1)
- CEPT1 (choline/ethanolamine phosphotransferase 1)
- CHKA (choline kinase alpha)
- CHPT1 (choline phosphotransferase 1)
- CLC (Charcot-Leyden crystal galectin)
- LCAT (lecithin-cholesterol acyltransferase)
- LPCAT1 (lysophosphatidylcholine acyltransferase 1)
- LPCAT2 (lysophosphatidylcholine acyltransferase 2)
- LPCAT3 (lysophosphatidylcholine acyltransferase 3)
- LRAT (lecithin retinol acyltransferase)
- LYPLA1 (lysophospholipase 1)
- LYPLA2 (lysophospholipase 2)
- MOGAT2 (monoacylglycerol O-acyltransferase 2)
- PCTP (phosphatidylcholine transfer protein)
- PCYT1A (phosphate cytidylyltransferase 1A, choline)
- PCYT1B (phosphate cytidylyltransferase 1B, choline)
- PEBP1 (phosphatidylethanolamine binding protein 1)
- PEBP4 (phosphatidylethanolamine binding protein 4)
- PEMT (phosphatidylethanolamine N-methyltransferase)
- PITPNA (phosphatidylinositol transfer protein alpha)
- PITPNB (phosphatidylinositol transfer protein beta)
- PITPNM1 (phosphatidylinositol transfer protein membrane associated 1)
- PITPNM2 (phosphatidylinositol transfer protein membrane associated 2)
- PITPNM3 (PITPNM family member 3)
- PLA2G10 (phospholipase A2 group X)
- PLA2G12A (phospholipase A2 group XIIA)
- PLA2G12B (phospholipase A2 group XIIB)
- PLA2G15 (phospholipase A2 group XV)
- PLA2G1B (phospholipase A2 group IB)
- PLA2G2A (phospholipase A2 group IIA)
- PLA2G2C (phospholipase A2 group IIC)
- PLA2G2D (phospholipase A2 group IID)
- PLA2G2E (phospholipase A2 group IIE)
- PLA2G2F (phospholipase A2 group IIF)
- PLA2G3 (phospholipase A2 group III)
- PLA2G4A (phospholipase A2 group IVA)
- PLA2G4B (phospholipase A2 group IVB)
- PLA2G4C (phospholipase A2 group IVC)
- PLA2G4D (phospholipase A2 group IVD)
- PLA2G4E (phospholipase A2 group IVE)
- PLA2G4F (phospholipase A2 group IVF)
- PLA2G5 (phospholipase A2 group V)
- PLA2G6 (phospholipase A2 group VI)
- PLB1 (phospholipase B1)
- PLCD3 (phospholipase C delta 3)
- PLD1 (phospholipase D1)
- PLD2 (phospholipase D2)
- PLD3 (phospholipase D family member 3)
- PLD4 (phospholipase D family member 4)
- PLD6 (phospholipase D family member 6)
- PLSCR1 (phospholipid scramblase 1)
- PLSCR2 (phospholipid scramblase 2)
- PLSCR3 (phospholipid scramblase 3)
- PLSCR4 (phospholipid scramblase 4)
- PLSCR5 (phospholipid scramblase family member 5)
- PLTP (phospholipid transfer protein)
- PNPLA6 (patatin like domain 6, lysophospholipase)
- PTDSS1 (phosphatidylserine synthase 1)
- SCGB1A1 (secretoglobin family 1A member 1)
- SGMS1 (sphingomyelin synthase 1)
- SGMS2 (sphingomyelin synthase 2)
